Kinome_304
Homo sapiens, DSigDB

Evidence: kinase inhibitor profiling, Roche panel

Targets (3):
- CDC7 (cell division cycle 7): Ki 1.25893 nM
- CLK4 (CDC like kinase 4): Ki 5.01187 nM
- MAP4K4 (mitogen-activated protein kinase kinase kinase kinase 4): Ki 3.98107 nM
